Organism: Homo sapiens
Source: Enrichr library Jensen TISSUES
Set type: genes or proteins expressed in a tissue or cell type
Resource: http://tissues.jensenlab.org/

Genes (49):
- MMP1 (matrix metallopeptidase 1)
- FDCSP (follicular dendritic cell secreted protein)
- MMP8 (matrix metallopeptidase 8)
- MAPK8 (mitogen-activated protein kinase 8)
- CXCL8 (C-X-C motif chemokine ligand 8)
- FMOD (fibromodulin)
- LAMC3 (laminin subunit gamma 3)
- MMP13 (matrix metallopeptidase 13)
- CEMP1 (cementum protein 1)
- DSPP (dentin sialophosphoprotein)
- ITGB1 (integrin subunit beta 1)
- RUNX2 (RUNX family transcription factor 2)
- TECR (trans-2,3-enoyl-CoA reductase)
- UCHL1 (ubiquitin C-terminal hydrolase L1)
- BGLAP (bone gamma-carboxyglutamate protein)
- SASS6 (SAS-6 centriolar assembly protein)
- POSTN (periostin)
- TIMP1 (TIMP metallopeptidase inhibitor 1)
- DKK1 (dickkopf Wnt signaling pathway inhibitor 1)
- FGF2 (fibroblast growth factor 2)
- BMP7 (bone morphogenetic protein 7)
- MCAM (melanoma cell adhesion molecule)
- TGFB1 (transforming growth factor beta 1)
- ACP5 (acid phosphatase 5, tartrate resistant)
- TNFSF11 (TNF superfamily member 11)
- TNFRSF11B (TNF receptor superfamily member 11b)
- SP7 (Sp7 transcription factor)
- TNF (tumor necrosis factor)
- DCN (decorin)
- FBN2 (fibrillin 2)
- SPARC (secreted protein acidic and cysteine rich)
- AMELX (amelogenin X-linked)
- DNAJB7 (DnaJ heat shock protein family (Hsp40) member B7)
- IL1B (interleukin 1 beta)
- IBSP (integrin binding sialoprotein)
- AMELY (amelogenin Y-linked)
- FBN1 (fibrillin 1)
- ENG (endoglin)
- HACD1 (3-hydroxyacyl-CoA dehydratase 1)
- AMBN (ameloblastin)
- ASPN (asporin)
- HEBP1 (heme binding protein 1)
- BGN (biglycan)
- IL6 (interleukin 6)
- SPP1 (secreted phosphoprotein 1)
- GDF5 (growth differentiation factor 5)
- NOTCH1 (notch receptor 1)
- ALCAM (activated leukocyte cell adhesion molecule)
- BMP2 (bone morphogenetic protein 2)

Gene list: Periodontal_ligament
